tubocurarine
Homo sapiens, Probes & Drugs

Targets (40):
- ABCC4 (ATP binding cassette subfamily C member 4 (PEL blood group)): cellular pActivity 5.02
- ACHE (acetylcholinesterase (Yt blood group)): inhibitor
- CHRNA1 (cholinergic receptor nicotinic alpha 1 subunit): biochemical pActivity 5.22
- CHRNA2 (cholinergic receptor nicotinic alpha 2 subunit): antagonist
- CHRNA3 (cholinergic receptor nicotinic alpha 3 subunit): biochemical pActivity 5.7; cellular pActivity 5.17
- CHRNA4 (cholinergic receptor nicotinic alpha 4 subunit): biochemical pActivity 5.01; cellular pActivity 5.04
- CHRNA7 (cholinergic receptor nicotinic alpha 7 subunit): biochemical pActivity 5.32
- CHRNB1 (cholinergic receptor nicotinic beta 1 subunit): antagonist; drug target
- CHRNB2 (cholinergic receptor nicotinic beta 2 subunit): biochemical pActivity 5.01; cellular pActivity 5.04
- CHRNB4 (cholinergic receptor nicotinic beta 4 subunit): biochemical pActivity 5.7; cellular pActivity 5.17
- CHRND (cholinergic receptor nicotinic delta subunit): antagonist; drug target
- CHRNE (cholinergic receptor nicotinic epsilon subunit): antagonist; drug target
- CHRNG (cholinergic receptor nicotinic gamma subunit): antagonist; drug target
- GABRA1 (gamma-aminobutyric acid type A receptor subunit alpha1): biochemical pActivity 4.24
- GABRA2 (gamma-aminobutyric acid type A receptor subunit alpha2): biochemical pActivity 4.24
- GABRA3 (gamma-aminobutyric acid type A receptor subunit alpha3): biochemical pActivity 4.24
- GABRA4 (gamma-aminobutyric acid type A receptor subunit alpha4): biochemical pActivity 4.24
- GABRA5 (gamma-aminobutyric acid type A receptor subunit alpha5): biochemical pActivity 4.24
- GABRA6 (gamma-aminobutyric acid type A receptor subunit alpha6): biochemical pActivity 4.24
- GABRB1 (gamma-aminobutyric acid type A receptor subunit beta1): biochemical pActivity 4.24
- GABRB2 (gamma-aminobutyric acid type A receptor subunit beta2): biochemical pActivity 4.24
- GABRB3 (gamma-aminobutyric acid type A receptor subunit beta3): biochemical pActivity 4.24
- GABRD (gamma-aminobutyric acid type A receptor subunit delta): biochemical pActivity 4.24
- GABRE (gamma-aminobutyric acid type A receptor subunit epsilon): biochemical pActivity 4.24
- GABRG1 (gamma-aminobutyric acid type A receptor subunit gamma1): biochemical pActivity 4.24
- GABRG2 (gamma-aminobutyric acid type A receptor subunit gamma2): biochemical pActivity 4.24
- GABRG3 (gamma-aminobutyric acid type A receptor subunit gamma3): biochemical pActivity 4.24
- GABRP (gamma-aminobutyric acid type A receptor subunit pi): biochemical pActivity 4.24
- GABRQ (gamma-aminobutyric acid type A receptor subunit theta): biochemical pActivity 4.24
- HTR3A (5-hydroxytryptamine receptor 3A): antagonist; biochemical pActivity 4.8
- HTR3B (5-hydroxytryptamine receptor 3B): antagonist; biochemical pActivity 4.5
- KCNN1 (potassium calcium-activated channel subfamily N member 1): antagonist; biochemical pActivity 4.35
- KCNN2 (potassium calcium-activated channel subfamily N member 2): antagonist; biochemical pActivity 5.7
- KCNN3 (potassium calcium-activated channel subfamily N member 3): antagonist; biochemical pActivity 4.5; cellular pActivity 4.92
- NACHRALPHA5: biochemical pActivity 5.73
- OPRM1 (opioid receptor mu 1): biochemical pActivity 4.62
- SLC22A2 (solute carrier family 22 member 2): cellular pActivity 4.1
- SLC47A1 (solute carrier family 47 member 1): cellular pActivity 5.03
- SLC47A2 (solute carrier family 47 member 2): cellular pActivity 4.26
- ZACN (zinc activated ion channel): antagonist; biochemical pActivity 5.2
